GO term: CTP binding
Species: Candidozyma auris
Database: Gene Ontology annotations
Description: Binding to CTP, cytidine 5'-triphosphate.
Identifier: GO:0002135
Parent terms: is a pyrimidine ribonucleotide binding; is a anion binding
Aspect: molecular function
Evidence codes: IEA electronic annotation

Genes annotated directly (1):
- RAS1 (Ras family GTPase RAS1): enables, IEA
